# Atg1/ULK1 kinase complex

Organism: Saccharomyces cerevisiae S288C
Source: Gene Ontology annotations
Aspect: cellular component
Evidence codes: EXP inferred from experiment; IBA biological aspect of ancestor; IDA direct assay; IEA electronic annotation; IPI physical interaction; NAS non-traceable author statement

A protein complex consisting of Atg1 (or Atg1 homologs e.g. ULK1, ULK2 in mammals) and Atg13 along with other proteins that regulate its function (e.g. Atg17 in yeast or RB1CC1(FIP200) in mammals). This complex has serine/threonine protein kinase activity and is involved in autophagosome formation.

Genes annotated directly (6):
- ATG1 (serine/threonine protein kinase ATG1): part of, IPI with ATG13 PMID:15743910; NAS PMID:18287526; IDA PMID:26753620; IEA
- ATG11 (autophagy protein ATG11): part of, IBA
- ATG13 (serine/threonine protein kinase regulatory subunit ATG13): is active in, EXP PMID:27404361 | part of, IPI with ATG1 PMID:15743910; NAS PMID:18287526; IDA PMID:26753620; IEA; 1 more
- ATG17 (protein kinase regulatory subunit ATG17): part of, IPI with ATG1 PMID:15743910; IPI with ATG13 PMID:15743910; NAS PMID:18287526; IDA PMID:26753620; 1 more
- ATG29 (Atg29p): part of, NAS PMID:18287526; IDA PMID:26753620
- ATG31 (Atg31p): part of, NAS PMID:18287526; IDA PMID:26753620

Identifier: GO:1990316
Synonyms: ATG1 kinase complex; ATG1-ATG13 complex; ATG1/ULK1 signaling complex; Atg1p signalling complex; autophagy-initiation complex; ULK complex
Parent terms: is a serine/threonine protein kinase complex; part of cytoplasm
